# Osteoclast Signaling(Homo sapiens)

Organism: Homo sapiens
Source: Harmonizome dataset WikiPathways Pathways 2014
Set type: pathway

Genes (16):
- AIMP2 (aminoacyl tRNA synthetase complex interacting multifunctional protein 2)
- MAPK8 (mitogen-activated protein kinase 8)
- SPP1 (secreted phosphoprotein 1)
- TNFRSF11B (TNF receptor superfamily member 11b)
- CTSK (cathepsin K)
- IFNAR1 (interferon alpha and beta receptor subunit 1)
- PDGFB (platelet derived growth factor subunit B)
- IFNB1 (interferon beta 1)
- TRPV5 (transient receptor potential cation channel subfamily V member 5)
- ATP6V1G1 (ATPase H+ transporting V1 subunit G1)
- SLC9A1 (solute carrier family 9 member A1)
- TNFSF11 (TNF superfamily member 11)
- ITGB3 (integrin subunit beta 3)
- GPR68 (G protein-coupled receptor 68)
- TNFRSF11A (TNF receptor superfamily member 11a)
- ACP5 (acid phosphatase 5, tartrate resistant)

Link: http://www.wikipathways.org/instance/WP12_r81176
